Organism: Mus musculus
Source: MSigDB 2026.2.Mm, GO biological process

Members (45):
- Ilk (integrin linked kinase)
- Nrp1 (neuropilin 1)
- Braf (B-Raf proto-oncogene, serine/threonine kinase)
- Tesk1 (testis specific protein kinase 1)
- S100a10 (S100 calcium binding protein A10 (calpactin))
- Mdk (midkine)
- Hpse (heparanase)
- C1qbp (complement component 1, q subcomponent binding protein)
- Nedd9 (neural precursor cell expressed, developmentally down-regulated gene 9)
- Cspg5 (chondroitin sulfate proteoglycan 5)
- Dock1 (dedicator of cytokinesis 1)
- Carmil1 (capping protein regulator and myosin 1 linker 1)
- Dock5 (dedicator of cytokinesis 5)
- Cib1 (calcium and integrin binding 1)
- Myadm (myeloid-associated differentiation marker)
- Olfm4 (olfactomedin 4)
- Calr (calreticulin)
- Crkl (Crk like proto-oncogene, adaptor protein)
- Cass4 (Cas scaffolding protein family member 4)
- Enpp2 (ectonucleotide pyrophosphatase/phosphodiesterase 2)
- Dab2 (disabled 2, mitogen-responsive phosphoprotein)
- Has2 (hyaluronan synthase 2)
- Pxn (paxillin)
- Abl1 (Abl proto-oncogene 1, non-receptor tyrosine kinase)
- Gsk3b (glycogen synthase kinase 3 beta)
- Fermt2 (fermitin family member 2)
- Cdc42 (cell division cycle 42)
- Triobp (TRIO and F-actin binding protein)
- Rac3 (Rac family small GTPase 3)
- Crk (Crk proto-oncogene, adaptor protein)
- Gsk3a (glycogen synthase kinase 3 alpha)
- Unc13d (unc-13 homolog D)
- Dbn1 (drebrin 1)
- Myoc (myocilin)
- Rac1 (Rac family small GTPase 1)
- Rreb1 (ras responsive element binding protein 1)
- Net1 (neuroepithelial cell transforming gene 1)
- Lims1 (LIM and senescent cell antigen-like domains 1)
- Flna (filamin, alpha)
- Dnm2 (dynamin 2)
- Apoa1 (apolipoprotein A-I)
- P4hb (prolyl 4-hydroxylase, beta polypeptide)
- Itgb3 (integrin beta 3)
- Arpc2 (actin related protein 2/3 complex, subunit 2)
- Prex1 (phosphatidylinositol-3,4,5-trisphosphate-dependent Rac exchange factor 1)

Set: GOBP_POSITIVE_REGULATION_OF_SUBSTRATE_ADHESION_DEPENDENT_CELL_SPREADING
positive regulation of substrate adhesion-dependent cell spreading
Exact source: GO:1900026
